Gene list: Easily distracted
Species: Homo sapiens
Database: Enrichr library DisGeNET
Set type: genes associated with a disease
Resource: https://www.disgenet.org

Genes (13):
- AASS (aminoadipate-semialdehyde synthase)
- CC2D1A (coiled-coil and C2 domain containing 1A)
- PAK3 (p21 (RAC1) activated kinase 3)
- SOBP (sine oculis binding protein homolog)
- PRKAR1B (protein kinase cAMP-dependent type I regulatory subunit beta)
- MBD5 (methyl-CpG binding domain protein 5)
- PLA2G6 (phospholipase A2 group VI)
- EP300 (EP300 lysine acetyltransferase)
- PRNP (prion protein (Kanno blood group))
- AUH (AU RNA binding methylglutaconyl-CoA hydratase)
- ASPNAT (aspartate N-acetyltransferase)
- IGF1 (insulin like growth factor 1)
- CREBBP (CREB binding lysine acetyltransferase)
